Relations of Homo sapiens MYCN in curated interaction databases, through Pathway Commons (part 1 of 2)

MYCN interacts with AATF (BioGRID) [PMID 35013218]; ABCF1 (BioGRID) [PMID 35013218]; ABCF2 (BioGRID) [PMID 35013218]; ABT1 (BioGRID) [PMID 35013218]; ACIN1 (BioGRID) [PMID 35013218]; ACLY (BioGRID) [PMID 35013218]; ACTB (BioGRID) [PMID 35013218]; ACTL6A (BioGRID) [PMID 35013218]; ACTN1 (BioGRID) [PMID 35013218]; ADAMTS2 (BioGRID) [PMID 35013218]; ADAR (BioGRID) [PMID 35013218]; ADARB1 (BioGRID) [PMID 35013218]; ADCK2 (BioGRID) [PMID 35013218]; ADNP (BioGRID) [PMID 35013218]; AGK (BioGRID) [PMID 35013218]; AGO1 (BioGRID) [PMID 35013218]; AGO2 (BioGRID) [PMID 35013218]; AGO3 (BioGRID) [PMID 35013218]; AHCY (BioGRID) [PMID 35013218]; AHSG (BioGRID) [PMID 35013218]; AIMP1 (BioGRID) [PMID 35013218]; AKAP13 (BioGRID) [PMID 35013218]; AKAP8 (BioGRID) [PMID 35013218]; AKAP8L (BioGRID) [PMID 35013218]; ALB (BioGRID) [PMID 35013218].
MYCN interacts with ALOX12 (BioGRID) [PMID 35013218]; ALYREF (BioGRID) [PMID 35013218]; AMDHD1 (BioGRID) [PMID 35013218]; AMOTL2 (BioGRID) [PMID 35013218]; ANKRD17 (BioGRID) [PMID 35013218]; ANO5 (BioGRID) [PMID 35013218]; AP2B1 (BioGRID) [PMID 35013218]; APOA1 (BIND) [PMID 15660126]; APOB (BioGRID) [PMID 35013218]; APOBEC3C (BioGRID) [PMID 35013218]; AQR (BioGRID) [PMID 35013218]; AR (IntAct) [PMID 27728805]; ARGLU1 (BioGRID) [PMID 35013218]; ARID1A (BioGRID) [PMID 35013218]; ARID1B (BioGRID) [PMID 35013218]; ARL6IP4 (BioGRID) [PMID 35013218]; ASS1 (BioGRID) [PMID 35013218]; ATAD3A (BioGRID) [PMID 35013218]; ATAD3B (BioGRID) [PMID 35013218]; ATF1 (BioGRID) [PMID 35013218]; ATG2B (BioGRID) [PMID 35013218]; ATM (BIND) [PMID 15660126]; ATP12A (BioGRID) [PMID 35013218]; ATP2A2 (BioGRID) [PMID 35013218]; ATP5F1A (BioGRID) [PMID 35013218].
MYCN interacts with ATP5F1C (BioGRID) [PMID 35013218]; ATP5ME (BioGRID) [PMID 35013218]; ATP5PD (BioGRID) [PMID 35013218]; ATP5PO (BioGRID) [PMID 35013218]; ATP6V1A (BioGRID) [PMID 35013218]; ATXN2 (BioGRID) [PMID 35013218]; ATXN2L (BioGRID) [PMID 35013218]; AURKA (IntAct/BioGRID) [PMID 19111882, 19997598, 23792191, 25175806, 27728805, 27837025 and 1 more]; AURKAIP1 (BioGRID) [PMID 35013218]; AURKB (BioGRID) [PMID 35013218]; BAG2 (BioGRID) [PMID 35013218]; BAIAP2 (BioGRID) [PMID 35013218]; BANF1 (BioGRID) [PMID 35013218]; BAZ1B (BioGRID) [PMID 35013218]; BBX (BioGRID) [PMID 35013218]; BCAS2 (BioGRID) [PMID 35013218]; BCL7A (BioGRID) [PMID 35013218]; BCL7B (BioGRID) [PMID 35013218]; BCL7C (BioGRID) [PMID 35013218]; BCLAF1 (BioGRID) [PMID 35013218]; BECN2 (BioGRID) [PMID 35013218]; BICRA (BioGRID) [PMID 35013218]; BIRC2 (BIND) [PMID 15660126]; BIRC3 (BIND) [PMID 15660126]; BMI1 (BioGRID) [PMID 31856871, 35013218].
MYCN interacts with BMP1 (BioGRID) [PMID 35013218]; BMS1 (BioGRID) [PMID 35013218]; BOLA2 (BioGRID) [PMID 35013218]; BOLA2B (BioGRID) [PMID 35013218]; BOP1 (BioGRID) [PMID 35013218]; BRCA1 (BioGRID) [PMID 30894746]; BRD7 (BioGRID) [PMID 35013218]; BRD9 (BioGRID) [PMID 35013218]; BRIX1 (BioGRID) [PMID 35013218]; BRPF3 (BioGRID) [PMID 35013218]; BTF3 (BioGRID) [PMID 35013218]; BUD13 (BioGRID) [PMID 35013218]; BUD31 (BioGRID) [PMID 35013218]; BYSL (BioGRID) [PMID 35013218]; C11orf98 (BioGRID) [PMID 35013218]; C17orf49 (BioGRID) [PMID 35013218]; C19orf53 (BioGRID) [PMID 35013218]; C1QBP (BioGRID) [PMID 35013218]; C1orf167 (BioGRID) [PMID 35013218]; C1orf35 (BioGRID) [PMID 35013218]; C2orf49 (BioGRID) [PMID 35013218]; C3 (BioGRID) [PMID 35013218]; C7orf50 (BioGRID) [PMID 35013218]; C8orf33 (BioGRID) [PMID 35013218]; C9orf78 (BioGRID) [PMID 35013218].
MYCN interacts with CABP7 (BioGRID) [PMID 35013218]; CACYBP (BioGRID) [PMID 35013218]; CAD (BioGRID) [PMID 35013218]; CALM1 (BioGRID) [PMID 35013218]; CALM2 (BioGRID) [PMID 35013218]; CALM3 (BioGRID) [PMID 35013218]; CALU (BioGRID) [PMID 35013218]; CAMK2A (BioGRID) [PMID 35013218]; CAPRIN1 (BioGRID) [PMID 35013218]; CAPZA1 (BioGRID) [PMID 35013218]; CARM1 (BioGRID) [PMID 35013218]; CASC3 (BioGRID) [PMID 35013218]; CASP12 (BioGRID) [PMID 35013218]; CASP14 (BioGRID) [PMID 35013218]; CBLL1 (BioGRID) [PMID 35013218]; CBLN4 (BioGRID) [PMID 35013218]; CBX3 (BioGRID) [PMID 35013218]; CBX4 (BioGRID) [PMID 35013218]; CBX5 (BioGRID) [PMID 35013218]; CBX8 (BioGRID) [PMID 35013218]; CCAR2 (BioGRID) [PMID 35013218]; CCDC12 (BioGRID) [PMID 35013218]; CCDC137 (BioGRID) [PMID 35013218]; CCDC59 (BioGRID) [PMID 35013218]; CCDC86 (BioGRID) [PMID 35013218].
MYCN interacts with CCDC9 (BioGRID) [PMID 35013218]; CCNA2 (BIND) [PMID 16139224]; CCNB1 (BIND) [PMID 16139224]; CCND1 (BIND) [PMID 15660126]; CCT3 (BioGRID) [PMID 35013218]; CCT4 (BioGRID) [PMID 35013218]; CD82 (BIND) [PMID 15660126]; CDC5L (BioGRID) [PMID 35013218]; CDH5 (IntAct) [PMID 27728805]; CDK1 (BIND/BioGRID) [PMID 16139224, 35013218]; CDK11A (BioGRID) [PMID 35013218]; CDK12 (BioGRID) [PMID 35013218]; CDK13 (BioGRID) [PMID 35013218]; CDK2 (BIND) [PMID 16139224]; CDK2AP2 (BioGRID) [PMID 35013218]; CDK5 (BIND) [PMID 16139224]; CDKN1A (BioGRID) [PMID 26062444]; CDKN2A (IntAct/BioGRID) [PMID 17289033]; CDKN2AIP (BioGRID) [PMID 35013218]; CDKN2AIPNL (BioGRID) [PMID 35013218]; CEBPZ (BioGRID) [PMID 35013218]; CENPU (BioGRID) [PMID 35013218]; CENPV (BioGRID) [PMID 35013218]; CEP170 (BioGRID) [PMID 35013218]; CEP85 (BioGRID) [PMID 35013218].
MYCN interacts with CFL1 (BioGRID) [PMID 35013218]; CGGBP1 (BioGRID) [PMID 35013218]; CHAMP1 (BioGRID) [PMID 35013218]; CHD2 (BioGRID) [PMID 35013218]; CHD4 (BioGRID) [PMID 35013218]; CHD7 (BioGRID) [PMID 35013218]; CHERP (BioGRID) [PMID 35013218]; CHGB (BioGRID) [PMID 35013218]; CHMP4A (BioGRID) [PMID 35013218]; CHTOP (BioGRID) [PMID 35013218]; CINP (BioGRID) [PMID 35013218]; CIRBP (BioGRID) [PMID 35013218]; CISD3 (BioGRID) [PMID 35013218]; CKAP2 (BioGRID) [PMID 35013218]; CKAP4 (BioGRID) [PMID 35013218]; CKMT1A (BioGRID) [PMID 35013218]; CKMT1B (BioGRID) [PMID 35013218]; CLTA (BioGRID) [PMID 35013218]; CLTB (BioGRID) [PMID 35013218]; CLU (BioGRID) [PMID 26062444]; CMSS1 (BioGRID) [PMID 35013218]; CNBP (BioGRID) [PMID 35013218]; CNP (BioGRID) [PMID 35013218]; COIL (BioGRID) [PMID 35013218]; CORO1C (BioGRID) [PMID 35013218].
MYCN interacts with COX5A (BioGRID) [PMID 35013218]; COX5B (BioGRID) [PMID 35013218]; COX6B1 (BioGRID) [PMID 35013218]; CPNE2 (BioGRID) [PMID 35013218]; CPSF1 (BioGRID) [PMID 35013218]; CPSF2 (BioGRID) [PMID 35013218]; CPSF3 (BioGRID) [PMID 35013218]; CPSF4 (BioGRID) [PMID 35013218]; CPSF6 (BioGRID) [PMID 35013218]; CPSF7 (BioGRID) [PMID 35013218]; CREB1 (BioGRID) [PMID 35013218]; CRIP1 (BioGRID) [PMID 35013218]; CRIP2 (BioGRID) [PMID 35013218]; CRIPT (BioGRID) [PMID 35013218]; CRNKL1 (BioGRID) [PMID 35013218]; CSDE1 (BioGRID) [PMID 35013218]; CSHL1 (BioGRID) [PMID 35013218]; CSNK1A1 (BioGRID) [PMID 35013218]; CSNK1E (BioGRID) [PMID 35013218]; CSNK1G3 (BioGRID) [PMID 35013218]; CSNK2A1 (BioGRID/HPRD) [PMID 1425701]; CSNK2A2 (HPRD) [PMID 1425701]; CSRP2 (BioGRID) [PMID 35013218]; CSTB (BioGRID) [PMID 35013218]; CSTF3 (BIND) [PMID 15660126].
MYCN interacts with CTCF (BioGRID) [PMID 35013218]; CTPS1 (BioGRID) [PMID 35013218]; CTSD (BIND) [PMID 15660126]; CUL3 (BioGRID) [PMID 35013218]; CUL4B (BioGRID) [PMID 35013218]; CUL5 (BioGRID) [PMID 35013218]; CUL7 (BioGRID) [PMID 35013218]; CWC15 (BioGRID) [PMID 35013218]; CWC22 (BioGRID) [PMID 35013218]; CWC25 (BioGRID) [PMID 35013218]; CWF19L1 (BioGRID) [PMID 35013218]; CYFIP2 (BioGRID) [PMID 35013218]; DAP3 (BioGRID) [PMID 35013218]; DARS2 (BioGRID) [PMID 35013218]; DAXX (BioGRID) [PMID 35013218]; DAZAP1 (BioGRID) [PMID 35013218]; DCD (BioGRID) [PMID 35013218]; DCTPP1 (BioGRID) [PMID 35013218]; DDB1 (BioGRID) [PMID 35013218]; DDB2 (BIND) [PMID 15660126]; DDX1 (BioGRID) [PMID 35013218]; DDX10 (BioGRID) [PMID 35013218]; DDX17 (BioGRID) [PMID 35013218]; DDX18 (BioGRID) [PMID 35013218]; DDX21 (BioGRID) [PMID 35013218].
MYCN interacts with DDX23 (BioGRID) [PMID 35013218]; DDX24 (BioGRID) [PMID 35013218]; DDX27 (BioGRID) [PMID 35013218]; DDX28 (BioGRID) [PMID 35013218]; DDX31 (BioGRID) [PMID 35013218]; DDX39A (BioGRID) [PMID 35013218]; DDX39B (BioGRID) [PMID 35013218]; DDX3X (BioGRID) [PMID 35013218]; DDX4 (BioGRID) [PMID 35013218]; DDX41 (BioGRID) [PMID 35013218]; DDX46 (BioGRID) [PMID 35013218]; DDX47 (BioGRID) [PMID 35013218]; DDX5 (BioGRID) [PMID 35013218]; DDX50 (BioGRID) [PMID 35013218]; DDX52 (BioGRID) [PMID 35013218]; DDX54 (BioGRID) [PMID 35013218]; DDX55 (BioGRID) [PMID 35013218]; DDX6 (BioGRID) [PMID 35013218]; DEK (BioGRID) [PMID 35013218]; DELE1 (BioGRID) [PMID 35013218]; DGCR8 (BioGRID) [PMID 35013218]; DHX15 (BioGRID) [PMID 35013218]; DHX30 (BioGRID) [PMID 35013218]; DHX36 (BioGRID) [PMID 35013218]; DHX37 (BioGRID) [PMID 35013218].
MYCN interacts with DHX57 (BioGRID) [PMID 35013218]; DHX9 (BioGRID) [PMID 35013218]; DIDO1 (BioGRID) [PMID 35013218]; DIMT1 (BioGRID) [PMID 35013218]; DIS3L2 (BioGRID) [PMID 35013218]; DKC1 (BioGRID) [PMID 35013218]; DLAT (BioGRID) [PMID 35013218]; DLG2 (BIND) [PMID 15660126]; DLGAP1 (BioGRID) [PMID 35013218]; DLX6 (BioGRID) [PMID 35013218]; DNAJA1 (BioGRID) [PMID 35013218]; DNAJA3 (BioGRID) [PMID 35013218]; DNAJB11 (BioGRID) [PMID 35013218]; DNAJC10 (BioGRID) [PMID 35013218]; DNAJC17 (BioGRID) [PMID 35013218]; DNAJC19 (BioGRID) [PMID 35013218]; DNAJC21 (BioGRID) [PMID 35013218]; DNAJC8 (BioGRID) [PMID 35013218]; DNAJC9 (BioGRID) [PMID 35013218]; DNMT1 (BioGRID) [PMID 23280764]; DNMT3A (BioGRID) [PMID 23280764]; DNTTIP1 (BioGRID) [PMID 35013218]; DNTTIP2 (BioGRID) [PMID 35013218]; DOT1L (BioGRID) [PMID 28209620]; DPF1 (BioGRID) [PMID 35013218].
MYCN interacts with DPF2 (BioGRID) [PMID 35013218]; DPF3 (BioGRID) [PMID 35013218]; DPM1 (BioGRID) [PMID 35013218]; DPY30 (BioGRID) [PMID 35013218]; DPYSL5 (BioGRID) [PMID 35013218]; DSC1 (BioGRID) [PMID 35013218]; DSG1 (BioGRID) [PMID 35013218]; DSP (BioGRID) [PMID 35013218]; DSTN (BioGRID) [PMID 35013218]; DYNLL1 (BioGRID) [PMID 35013218]; DYNLL2 (BioGRID) [PMID 35013218]; DYNLRB1 (BioGRID) [PMID 35013218]; E2F2 (BioGRID) [PMID 28209620]; EBNA1BP2 (BioGRID) [PMID 35013218]; EED (BioGRID) [PMID 35013218]; EEF1A1 (BioGRID) [PMID 35013218]; EEF1A2 (BioGRID) [PMID 35013218]; EEF1G (BioGRID) [PMID 35013218]; EEF2 (BioGRID) [PMID 35013218]; EEFSEC (BioGRID) [PMID 35013218]; EFCC1 (BioGRID) [PMID 35013218]; EFL1 (BioGRID) [PMID 35013218]; EFTUD2 (BioGRID) [PMID 35013218]; EHD1 (BIND) [PMID 15660126]; EIF2A (BioGRID) [PMID 35013218].
MYCN interacts with EIF2AK2 (BioGRID) [PMID 35013218]; EIF2S2 (BioGRID) [PMID 35013218]; EIF2S3 (BioGRID) [PMID 35013218]; EIF3G (BioGRID) [PMID 35013218]; EIF4A3 (BioGRID) [PMID 35013218]; EIF4G3 (BioGRID) [PMID 35013218]; EIF5B (BioGRID) [PMID 35013218]; ELAVL1 (BioGRID) [PMID 35013218]; ELAVL2 (BioGRID) [PMID 35013218]; ELAVL3 (BioGRID) [PMID 35013218]; ELAVL4 (BioGRID) [PMID 35013218]; ELF2 (BioGRID) [PMID 35013218]; ELOB (BioGRID) [PMID 35013218]; EMD (BioGRID) [PMID 35013218]; ENO1 (BioGRID) [PMID 35013218]; ENY2 (BioGRID) [PMID 35013218]; EP300 (BioGRID) [PMID 34772733]; EP400 (BioGRID) [PMID 29028833, 35013218]; EPB41L5 (BioGRID) [PMID 35013218]; EPRS1 (BioGRID) [PMID 35013218]; ERAL1 (BioGRID) [PMID 35013218]; ERH (BioGRID) [PMID 35013218]; ESF1 (BioGRID) [PMID 35013218]; ESS2 (BioGRID) [PMID 35013218]; EWSR1 (BioGRID) [PMID 35013218].
MYCN interacts with EXOSC7 (BioGRID) [PMID 35013218]; EZH2 (IntAct/BioGRID) [PMID 23362253, 27728805, 35013218]; FAM120A (BioGRID) [PMID 35013218]; FAM120C (BioGRID) [PMID 35013218]; FAM133B (BioGRID) [PMID 35013218]; FAM168A (BioGRID) [PMID 35013218]; FAM168B (BioGRID) [PMID 35013218]; FAM204A (BioGRID) [PMID 35013218]; FAM32A (BioGRID) [PMID 35013218]; FAM98A (BioGRID) [PMID 35013218]; FAM98B (BioGRID) [PMID 35013218]; FARP1 (BioGRID) [PMID 35013218]; FARS2 (BioGRID) [PMID 35013218]; FASTKD2 (BioGRID) [PMID 35013218]; FAU (BioGRID) [PMID 35013218]; FBL (BioGRID) [PMID 35013218]; FBXW7 (IntAct/BioGRID) [PMID 19111882, 27837025, 35013218]; FCF1 (BioGRID) [PMID 35013218]; FGF4 (BIND) [PMID 15660126]; FHL1 (BioGRID) [PMID 35013218]; FHL2 (BioGRID) [PMID 35013218]; FIP1L1 (BioGRID) [PMID 35013218]; FKBP10 (BioGRID) [PMID 35013218]; FKBP9 (BioGRID) [PMID 35013218]; FLG2 (BioGRID) [PMID 35013218].
MYCN interacts with FLI1 (BIND) [PMID 15660126]; FLNA (BioGRID) [PMID 35013218]; FLRT1 (BIND) [PMID 15660126]; FMR1 (BioGRID) [PMID 35013218]; FOSL1 (BIND) [PMID 15660126]; FOXK1 (BioGRID) [PMID 35013218]; FOXK2 (BioGRID) [PMID 35013218]; FOXR1 (IntAct/BioGRID) [PMID 25609649]; FRG1 (BioGRID) [PMID 35013218]; FTSJ3 (BioGRID) [PMID 35013218]; FUBP1 (BioGRID) [PMID 35013218]; FUBP3 (BioGRID) [PMID 35013218]; FUS (BioGRID) [PMID 35013218]; FXR1 (BioGRID) [PMID 35013218]; FXR2 (BioGRID) [PMID 35013218]; FYTTD1 (BioGRID) [PMID 35013218]; G3BP1 (BioGRID) [PMID 35013218]; G3BP2 (BioGRID) [PMID 35013218]; GADD45GIP1 (BioGRID) [PMID 35013218]; GAL (BIND) [PMID 15660126]; GAPDH (BioGRID) [PMID 35013218]; GAR1 (BioGRID) [PMID 35013218]; GARS1 (BioGRID) [PMID 35013218]; GATA2 (BioGRID) [PMID 35013218]; GATA3 (BioGRID) [PMID 35013218].
MYCN interacts with GATD3 (BioGRID) [PMID 35013218]; GEMIN4 (BioGRID) [PMID 35013218]; GFAP (BioGRID) [PMID 35013218]; GIPC1 (BioGRID) [PMID 35013218]; GLS2 (BioGRID) [PMID 26528759]; GLYR1 (BioGRID) [PMID 35013218]; GNAI2 (BioGRID) [PMID 35013218]; GNB1 (BioGRID) [PMID 35013218]; GNG12 (BioGRID) [PMID 35013218]; GNL2 (BioGRID) [PMID 35013218]; GNL3 (BioGRID) [PMID 35013218]; GNL3L (BioGRID) [PMID 35013218]; GON7 (BioGRID) [PMID 35013218]; GPATCH1 (BioGRID) [PMID 35013218]; GPATCH4 (BioGRID) [PMID 35013218]; GPATCH8 (BioGRID) [PMID 35013218]; GRB2 (BioGRID) [PMID 35013218]; GRIA3 (BioGRID) [PMID 35013218]; GRK1 (BioGRID) [PMID 35013218]; GRK5 (BioGRID) [PMID 22952844]; GRN (BioGRID) [PMID 35013218]; GRPEL1 (BioGRID) [PMID 35013218]; GRSF1 (BioGRID) [PMID 17967896, 35013218]; GSK3B (IntAct) [PMID 17353931]; GSPT1 (BioGRID) [PMID 35013218].
MYCN interacts with GSPT2 (BioGRID) [PMID 35013218]; GSTP1 (BIND) [PMID 15660126]; GTF2H1 (BIND) [PMID 15660126]; GTF2I (BioGRID) [PMID 35013218]; GTF3C1 (BioGRID) [PMID 35013218]; GTF3C2 (BioGRID) [PMID 35013218]; GTF3C3 (BioGRID) [PMID 35013218]; GTF3C4 (BioGRID) [PMID 35013218]; GTPBP1 (BioGRID) [PMID 35013218]; GTPBP10 (BioGRID) [PMID 35013218]; GTPBP2 (BioGRID) [PMID 35013218]; GTPBP4 (BioGRID) [PMID 35013218]; H1-0 (BioGRID) [PMID 19997598, 35013218]; H1-10 (BioGRID) [PMID 35013218]; H1-2 (BioGRID) [PMID 35013218]; H1-4 (BioGRID) [PMID 35013218]; H1-5 (BioGRID) [PMID 35013218]; H1-6 (BioGRID) [PMID 35013218]; H2AC20 (BioGRID) [PMID 35013218]; H2AC21 (BioGRID) [PMID 35013218]; H2AZ2 (BioGRID) [PMID 35013218]; H2BC18 (BioGRID) [PMID 35013218]; H2BC20P (BioGRID) [PMID 35013218]; H3-3A (BioGRID) [PMID 35013218]; H3-3B (BioGRID) [PMID 35013218].
MYCN interacts with H4C1 (BioGRID) [PMID 35013218]; H4C11 (BioGRID) [PMID 35013218]; H4C12 (BioGRID) [PMID 35013218]; H4C13 (BioGRID) [PMID 35013218]; H4C14 (BioGRID) [PMID 35013218]; H4C15 (BioGRID) [PMID 35013218]; H4C16 (BioGRID) [PMID 35013218]; H4C2 (BioGRID) [PMID 35013218]; H4C3 (BioGRID) [PMID 35013218]; H4C4 (BioGRID) [PMID 35013218]; H4C5 (BioGRID) [PMID 35013218]; H4C6 (BioGRID) [PMID 35013218]; H4C7 (BioGRID) [PMID 35013218]; H4C8 (BioGRID) [PMID 35013218]; H4C9 (BioGRID) [PMID 35013218]; HABP2 (BioGRID) [PMID 35013218]; HABP4 (BioGRID) [PMID 35013218]; HADHB (BioGRID) [PMID 35013218]; HAND1 (BioGRID) [PMID 35013218]; HAND2 (BioGRID) [PMID 35013218]; HBB (BIND) [PMID 15660126]; HBD (BioGRID) [PMID 35013218]; HBE1 (BIND) [PMID 15660126]; HCFC1 (BioGRID) [PMID 35013218]; HDAC1 (IntAct/DIP/BioGRID) [PMID 18003922, 31856871].
MYCN interacts with HDAC2 (IntAct/BioGRID) [PMID 20697349, 31856871]; HDAC5 (BioGRID) [PMID 23812427]; HDAC9 (BioGRID) [PMID 24952595]; HDGF (BioGRID) [PMID 35013218]; HDGFL2 (BioGRID) [PMID 35013218]; HINT1 (BioGRID) [PMID 35013218]; HLA-A (BioGRID) [PMID 35013218]; HMCES (BioGRID) [PMID 35013218]; HMG20A (BioGRID) [PMID 35013218]; HMGA1 (BioGRID) [PMID 35013218]; HMGB1 (BioGRID) [PMID 35013218]; HMGB2 (BioGRID) [PMID 35013218]; HMGB3 (BioGRID) [PMID 35013218]; HMGXB4 (BioGRID) [PMID 35013218]; HMX3 (BioGRID) [PMID 35013218]; HNRNPA0 (BioGRID) [PMID 35013218]; HNRNPA1 (BioGRID) [PMID 35013218]; HNRNPA1L2 (BioGRID) [PMID 35013218]; HNRNPA2B1 (BioGRID) [PMID 35013218]; HNRNPA3 (BioGRID) [PMID 35013218]; HNRNPAB (BioGRID) [PMID 35013218]; HNRNPC (BioGRID) [PMID 35013218]; HNRNPD (BioGRID) [PMID 35013218]; HNRNPDL (BioGRID) [PMID 35013218]; HNRNPF (BioGRID) [PMID 35013218].
MYCN interacts with HNRNPH1 (BioGRID) [PMID 35013218]; HNRNPH2 (BioGRID) [PMID 35013218]; HNRNPH3 (BioGRID) [PMID 35013218]; HNRNPK (BioGRID) [PMID 35013218]; HNRNPL (BioGRID) [PMID 35013218]; HNRNPM (BioGRID) [PMID 35013218]; HNRNPR (BioGRID) [PMID 35013218]; HNRNPU (BioGRID) [PMID 35013218]; HNRNPUL1 (BioGRID) [PMID 35013218]; HNRNPUL2 (BioGRID) [PMID 35013218]; HOXA13 (BioGRID) [PMID 19997598]; HOXC4 (BioGRID) [PMID 35013218]; HOXC6 (BioGRID) [PMID 35013218]; HOXC8 (BioGRID) [PMID 35013218]; HP1BP3 (BioGRID) [PMID 35013218]; HPRT1 (BioGRID) [PMID 35013218]; HRNR (BioGRID) [PMID 35013218]; HSP90AA1 (BioGRID) [PMID 35013218]; HSP90AB1 (BioGRID) [PMID 35013218]; HSP90B1 (BioGRID) [PMID 35013218]; HSPA1A (BioGRID) [PMID 35013218]; HSPA1B (BioGRID) [PMID 35013218]; HSPA2 (BioGRID) [PMID 35013218]; HSPA4 (BioGRID) [PMID 35013218]; HSPA4L (BioGRID) [PMID 35013218].
MYCN interacts with HSPA5 (BioGRID) [PMID 35013218]; HSPA7 (BioGRID) [PMID 35013218]; HSPA8 (BioGRID) [PMID 35013218]; HSPA9 (BioGRID) [PMID 35013218]; HSPB1 (BioGRID) [PMID 35013218]; HSPD1 (BioGRID) [PMID 35013218]; HSPE1 (BioGRID) [PMID 35013218]; HSPH1 (BioGRID) [PMID 35013218]; HUWE1 (BioGRID) [PMID 18488021]; IDH2 (BioGRID) [PMID 35013218]; IGF2 (BIND) [PMID 15660126]; IGF2-AS (BIND) [PMID 15660126]; IGF2BP1 (BioGRID) [PMID 35013218]; IGF2BP2 (BioGRID) [PMID 35013218]; IGF2BP3 (BioGRID) [PMID 35013218]; IGKV4-1 (BioGRID) [PMID 35013218]; IGLL5 (BioGRID) [PMID 35013218]; IK (BioGRID) [PMID 35013218]; ILF2 (BioGRID) [PMID 35013218]; ILF3 (BioGRID) [PMID 35013218]; INA (BioGRID) [PMID 35013218]; INIP (BioGRID) [PMID 35013218]; INO80B (BioGRID) [PMID 35013218]; INPP5F (BioGRID) [PMID 35013218]; INSM1 (BioGRID) [PMID 26456864].
MYCN interacts with IRS4 (BioGRID) [PMID 35013218]; ISG20L2 (BioGRID) [PMID 35013218]; ISL1 (BioGRID) [PMID 35013218]; JUNB (BioGRID) [PMID 35013218]; JUP (BioGRID) [PMID 35013218]; KAT2B (BioGRID) [PMID 35013218]; KAT5 (IntAct/DIP) [PMID 18003922]; KBTBD3 (BioGRID) [PMID 35013218]; KDM1A (BioGRID) [PMID 26062444]; KDM5B (BioGRID) [PMID 24481781]; KHDRBS1 (BioGRID) [PMID 35013218]; KHDRBS3 (BioGRID) [PMID 35013218]; KHSRP (BioGRID) [PMID 35013218]; KIAA0825 (BioGRID) [PMID 35013218]; KIFC1 (BioGRID) [PMID 35013218]; KLC4 (BioGRID) [PMID 35013218]; KLHDC10 (BioGRID) [PMID 35013218]; KMT2A (BioGRID) [PMID 31856871, 35013218]; KNOP1 (BioGRID) [PMID 35013218]; KPLCE (BioGRID) [PMID 35013218]; KPNA2 (BioGRID) [PMID 35013218]; KPNA3 (BioGRID) [PMID 35013218]; KPNA5 (BioGRID) [PMID 35013218]; KPRP (BioGRID) [PMID 35013218]; KRR1 (BioGRID) [PMID 35013218].
MYCN interacts with KRT1 (BioGRID) [PMID 35013218]; KRT10 (BioGRID) [PMID 35013218]; KRT14 (BioGRID) [PMID 35013218]; KRT17 (BioGRID) [PMID 35013218]; KRT2 (BioGRID) [PMID 35013218]; KRT23 (BioGRID) [PMID 35013218]; KRT5 (BioGRID) [PMID 35013218]; KRT6A (BioGRID) [PMID 35013218]; KRT77 (BioGRID) [PMID 35013218]; KRT78 (BioGRID) [PMID 35013218]; KRT9 (BioGRID) [PMID 35013218]; KTN1 (BioGRID) [PMID 35013218]; LARP1 (BioGRID) [PMID 35013218]; LARP4 (BioGRID) [PMID 35013218]; LARP7 (BioGRID) [PMID 35013218]; LBR (BioGRID) [PMID 35013218]; LENG8 (BioGRID) [PMID 35013218]; LGALS1 (BioGRID) [PMID 35013218]; LGALS3BP (BioGRID) [PMID 35013218]; LIG3 (BioGRID) [PMID 35013218]; LIMA1 (BioGRID) [PMID 35013218]; LIN28B (BioGRID) [PMID 35013218]; LIN7C (BioGRID) [PMID 35013218]; LLPH (BioGRID) [PMID 35013218]; LMNA (BioGRID) [PMID 35013218].
MYCN interacts with LMNB1 (BioGRID) [PMID 35013218]; LMO1 (BIND) [PMID 15660126]; LORICRIN (BioGRID) [PMID 35013218]; LOXL1 (BioGRID) [PMID 35013218]; LOXL3 (BioGRID) [PMID 35013218]; LRPPRC (BioGRID) [PMID 18488021, 35013218]; LRRC59 (BioGRID) [PMID 35013218]; LSM14A (BioGRID) [PMID 35013218]; LSM14B (BioGRID) [PMID 35013218]; LSM4 (BioGRID) [PMID 35013218]; LSM6 (BioGRID) [PMID 35013218]; LSM7 (BioGRID) [PMID 35013218]; LSM8 (BioGRID) [PMID 35013218]; LTV1 (BioGRID) [PMID 35013218]; LUC7L (BioGRID) [PMID 35013218]; LUC7L2 (BioGRID) [PMID 35013218]; LYAR (BioGRID) [PMID 35013218]; LYST (BioGRID) [PMID 35013218]; LYZ (BioGRID) [PMID 35013218]; MACROH2A1 (BioGRID) [PMID 35013218]; MACROH2A2 (BioGRID) [PMID 35013218]; MAGEB2 (BioGRID) [PMID 35013218]; MAGOH (BioGRID) [PMID 35013218]; MAIP1 (BioGRID) [PMID 35013218]; MAK16 (BioGRID) [PMID 35013218].
MYCN interacts with MALSU1 (BioGRID) [PMID 35013218]; MANSC1 (BioGRID) [PMID 35013218]; MAP1B (BioGRID) [PMID 35013218]; MAP2 (BioGRID) [PMID 35013218]; MAP4K4 (BioGRID) [PMID 35013218]; MAP7 (BioGRID) [PMID 35013218]; MAP7D1 (BioGRID) [PMID 35013218]; MARCKS (BioGRID) [PMID 35013218]; MARF1 (BioGRID) [PMID 35013218]; MARK2 (BioGRID) [PMID 35013218]; MARK3 (BioGRID) [PMID 35013218]; MARS1 (BioGRID) [PMID 35013218]; MAT1A (BioGRID) [PMID 35013218]; MATR3 (BioGRID) [PMID 35013218]; MAX (IntAct/DIP/BioGRID/HPRD) [PMID 1935896, 2006410, 10229200, 10597290, 17289033, 18003922 and 9 more]; MAZ (BioGRID) [PMID 35013218]; MCAT (BioGRID) [PMID 35013218]; MCM3 (BioGRID) [PMID 35013218]; MCM7 (BioGRID) [PMID 35013218]; MCM8 (BioGRID) [PMID 19997598]; MCRIP1 (BioGRID) [PMID 35013218]; MDK (BioGRID) [PMID 35013218]; MEAF6 (BioGRID) [PMID 35013218]; MECP2 (BioGRID) [PMID 35013218]; MEN1 (BIND) [PMID 15660126].
MYCN interacts with MEPCE (BioGRID) [PMID 35013218]; METTL17 (BioGRID) [PMID 35013218]; MEX3A (BioGRID) [PMID 35013218]; MEX3B (BioGRID) [PMID 35013218]; MEX3D (BioGRID) [PMID 35013218]; MFAP1 (BioGRID) [PMID 35013218]; MICAL2 (BioGRID) [PMID 35013218]; MIDEAS (BioGRID) [PMID 35013218]; MIEF1 (BioGRID) [PMID 35013218]; MIF (BioGRID) [PMID 35013218]; MKI67 (BioGRID) [PMID 35013218]; MKKS (BioGRID) [PMID 35013218]; MKRN1 (BioGRID) [PMID 35013218]; MKRN2 (BioGRID) [PMID 35013218]; MMP1 (BIND) [PMID 15660126]; MORF4L2 (BioGRID) [PMID 35013218]; MOV10 (BioGRID) [PMID 35013218]; MPHOSPH10 (BioGRID) [PMID 35013218]; MPHOSPH6 (BioGRID) [PMID 35013218]; MRM3 (BioGRID) [PMID 35013218]; MRPL1 (BioGRID) [PMID 35013218]; MRPL10 (BioGRID) [PMID 35013218]; MRPL11 (BioGRID) [PMID 35013218]; MRPL12 (BioGRID) [PMID 35013218]; MRPL13 (BioGRID) [PMID 35013218].
MYCN interacts with MRPL14 (BioGRID) [PMID 35013218]; MRPL15 (BioGRID) [PMID 35013218]; MRPL16 (BioGRID) [PMID 35013218]; MRPL17 (BioGRID) [PMID 35013218]; MRPL18 (BioGRID) [PMID 35013218]; MRPL19 (BioGRID) [PMID 35013218]; MRPL2 (BioGRID) [PMID 35013218]; MRPL20 (BioGRID) [PMID 35013218]; MRPL21 (BioGRID) [PMID 35013218]; MRPL22 (BioGRID) [PMID 35013218]; MRPL23 (BIND/BioGRID) [PMID 15660126, 35013218]; MRPL24 (BioGRID) [PMID 35013218]; MRPL27 (BioGRID) [PMID 35013218]; MRPL28 (BioGRID) [PMID 35013218]; MRPL3 (BioGRID) [PMID 35013218]; MRPL30 (BioGRID) [PMID 35013218]; MRPL32 (BioGRID) [PMID 35013218]; MRPL33 (BioGRID) [PMID 35013218]; MRPL34 (BioGRID) [PMID 35013218]; MRPL35 (BioGRID) [PMID 35013218]; MRPL36 (BioGRID) [PMID 35013218]; MRPL38 (BioGRID) [PMID 35013218]; MRPL39 (BioGRID) [PMID 35013218]; MRPL4 (BioGRID) [PMID 35013218]; MRPL40 (BioGRID) [PMID 35013218].
MYCN interacts with MRPL41 (BioGRID) [PMID 35013218]; MRPL42 (BioGRID) [PMID 35013218]; MRPL43 (BioGRID) [PMID 35013218]; MRPL44 (BioGRID) [PMID 35013218]; MRPL45 (BioGRID) [PMID 35013218]; MRPL46 (BioGRID) [PMID 35013218]; MRPL47 (BioGRID) [PMID 35013218]; MRPL48 (BioGRID) [PMID 35013218]; MRPL49 (BioGRID) [PMID 35013218]; MRPL50 (BioGRID) [PMID 35013218]; MRPL51 (BioGRID) [PMID 35013218]; MRPL52 (BioGRID) [PMID 35013218]; MRPL53 (BioGRID) [PMID 35013218]; MRPL54 (BioGRID) [PMID 35013218]; MRPL55 (BioGRID) [PMID 35013218]; MRPL57 (BioGRID) [PMID 35013218]; MRPL58 (BioGRID) [PMID 35013218]; MRPL9 (BioGRID) [PMID 35013218]; MRPS10 (BioGRID) [PMID 35013218]; MRPS11 (BioGRID) [PMID 35013218]; MRPS12 (BioGRID) [PMID 35013218]; MRPS14 (BioGRID) [PMID 35013218]; MRPS15 (BioGRID) [PMID 35013218]; MRPS16 (BioGRID) [PMID 35013218]; MRPS17 (BioGRID) [PMID 35013218].
MYCN interacts with MRPS18A (BioGRID) [PMID 35013218]; MRPS18B (BioGRID) [PMID 35013218]; MRPS18C (BioGRID) [PMID 35013218]; MRPS2 (BioGRID) [PMID 35013218]; MRPS21 (BioGRID) [PMID 35013218]; MRPS22 (BioGRID) [PMID 35013218]; MRPS23 (BioGRID) [PMID 35013218]; MRPS24 (BioGRID) [PMID 35013218]; MRPS25 (BioGRID) [PMID 35013218]; MRPS26 (BioGRID) [PMID 35013218]; MRPS27 (BioGRID) [PMID 35013218]; MRPS28 (BioGRID) [PMID 35013218]; MRPS31 (BioGRID) [PMID 35013218]; MRPS33 (BioGRID) [PMID 35013218]; MRPS34 (BioGRID) [PMID 35013218]; MRPS35 (BioGRID) [PMID 35013218]; MRPS5 (BioGRID) [PMID 35013218]; MRPS6 (BioGRID) [PMID 35013218]; MRPS7 (BioGRID) [PMID 35013218]; MRPS9 (BioGRID) [PMID 35013218]; MRTO4 (BioGRID) [PMID 35013218]; MSI2 (BioGRID) [PMID 35013218]; MT-CO2 (BioGRID) [PMID 35013218]; MTDH (BioGRID) [PMID 35013218]; MTERF3 (BioGRID) [PMID 35013218].
MYCN interacts with MTHFD2 (BioGRID) [PMID 35013218]; MTREX (BioGRID) [PMID 35013218]; MXD1 (HPRD) [PMID 11602341]; MXI1 (BioGRID) [PMID 19997598]; MYBBP1A (BioGRID) [PMID 35013218]; MYC (IntAct/BioGRID) [PMID 25609649, 36708875]; MYCBP (BioGRID) [PMID 35013218]; MYEF2 (BioGRID) [PMID 35013218]; MYH10 (BioGRID) [PMID 35013218]; MYH14 (BioGRID) [PMID 35013218]; MYH9 (BioGRID) [PMID 35013218]; MYL6B (BioGRID) [PMID 35013218]; MYO1B (BioGRID) [PMID 35013218]; MYZAP (BioGRID) [PMID 35013218]; NACA (BioGRID) [PMID 35013218]; NAP1L1 (BioGRID) [PMID 35013218]; NAT10 (BioGRID) [PMID 35013218]; NCAM1 (BIND) [PMID 15660126]; NCAPD3 (BioGRID) [PMID 35013218]; NCBP1 (BioGRID) [PMID 35013218]; NCBP2 (BioGRID) [PMID 35013218]; NCBP3 (BioGRID) [PMID 35013218]; NCL (BioGRID) [PMID 26528759, 35013218]; NDUFA2 (BioGRID) [PMID 35013218]; NDUFA5 (BioGRID) [PMID 35013218].